microRNA set: maintenance of protein localization in endoplasmic reticulum (GO:0035437)
Species: Homo sapiens
Database: miEAA, GO Annotations indirect mature

microRNAs (54):
hsa-miR-100-5p hsa-miR-1180-5p hsa-miR-124-3p hsa-miR-1245b-3p hsa-miR-16-5p hsa-miR-199a-5p hsa-miR-19a-3p hsa-miR-200c-5p hsa-miR-2053 hsa-miR-301a-3p hsa-miR-30a-5p hsa-miR-3121-3p hsa-miR-3127-3p hsa-miR-3130-5p hsa-miR-324-3p hsa-miR-335-5p hsa-miR-3529-5p hsa-miR-379-5p hsa-miR-384 hsa-miR-4451 hsa-miR-4482-5p hsa-miR-4501 hsa-miR-4650-3p hsa-miR-4729 hsa-miR-4768-5p
hsa-miR-4773 hsa-miR-495-3p hsa-miR-513b-3p hsa-miR-545-3p hsa-miR-548ae-3p hsa-miR-548ah-3p hsa-miR-548aj-3p hsa-miR-548am-3p hsa-miR-548aq-3p hsa-miR-548j-3p hsa-miR-548x-3p hsa-miR-550a-3p hsa-miR-5579-5p hsa-miR-5582-3p hsa-miR-5589-3p hsa-miR-5683 hsa-miR-5688 hsa-miR-584-5p hsa-miR-597-5p hsa-miR-600 hsa-miR-627-3p hsa-miR-668-3p hsa-miR-6756-3p hsa-miR-6832-3p hsa-miR-6833-3p
hsa-miR-6845-3p hsa-miR-6873-3p hsa-miR-7114-3p hsa-miR-93-3p
